medial lateral subperineurial glial cell
Drosophila melanogaster, Alliance of Genome Resources curated wild-type expression

Subperineurial glial cell with a relatively medial lateral location, that is generated by the NB7-4 neuroblast (Beckervordersandforth et al., 2008).

Identifier: FBbt:00001301
Synonyms: medial lateral cortex glial cell; mediolateral cell body glial cell; mediolateral cortex glial cell; ML-SPG; ventral lateral cell body glial cell; ventrolateral CBG
Parent terms: is a embryonic/larval CNS subperineurial glial cell; is a ectodermal derivative; part of larval ventral nerve cord

Genes expressed here (2):
- moody (moody): (embryonic stage 14, RNA in situ) PMID:18296030; (embryonic stage 16, RNA in situ) PMID:18296030; 2 more
- svp (seven up): (embryonic stage 15, in situ reporter) PMID:18296030; (embryonic stage 14, in situ reporter) PMID:18296030; 2 more
